# GOBP_SPERMIDINE_TRANSPORT

Organism: Mus musculus
Source: MSigDB 2026.2.Mm, GO biological process

spermidine transport

Members (6):
- Slc22a16 (solute carrier family 22 (organic cation transporter), member 16)
- Pou2f2 (POU domain, class 2, transcription factor 2)
- Slc18b1 (solute carrier family 18, subfamily B, member 1)
- Slc22a1 (solute carrier family 22 (organic cation transporter), member 1)
- Slc45a4 (solute carrier family 45, member 4)
- Slc22a3 (solute carrier family 22 (organic cation transporter), member 3)

Exact source: GO:0015848
